# positive regulation of SMAD protein signal transduction

Organism: Bos taurus
Source: Gene Ontology annotations
Aspect: biological process
Evidence codes: IEA electronic annotation; ISS sequence or structural similarity

Any process that increases the rate, frequency or extent of SMAD protein signal transduction.

Genes annotated directly (5):
- BMP4 (bone morphogenetic protein 4): involved in, IEA; ISS
- TGFB1 (transforming growth factor beta 1): involved in, IEA; ISS
- GDF6 (growth differentiation factor 6): involved in, ISS; IEA
- NUP93 (nucleoporin 93): involved in, ISS; IEA
- TGFB2 (transforming growth factor beta 2): involved in, ISS

Genes annotated directly: involved in, IEA (17):
TWSG1, GDF5, GDF2, CSNK2B, TGFBR3, BMP7, ENG, SMAD3, BMPR2, GDF7, GDF11, BMP6, NODAL, BMP5, INHBA, BMP10, ACVRL1

Identifier: GO:0060391
Parent terms: is a regulation of SMAD protein signal transduction; is a positive regulation of transmembrane receptor protein serine/threonine kinase signaling pathway; is a positive regulation of intracellular signal transduction
Regulates: positively regulates SMAD protein signal transduction
